Set: prph2
Species: Homo sapiens
Database: Harmonizome dataset GeneRIF Biological Term Annotations
Description: peripherin 2 (retinal degeneration, slow). The protein encoded by this gene is a member of the transmembrane 4 superfamily, also known as the tetraspanin family. Most of these members are cell-surface proteins that are characterized by the presence of four hydrophobic domains. The proteins mediate signal transduction events that play a role in the regulation of cell development, activation, growth and motility. This encoded protein is a cell surface glycoprotein found in the outer segment of both rod and cone photoreceptor cells. It may function as an adhesion molecule involved in stabilization and compaction of outer segment disks or in the maintenance of the curvature of the rim. This protein is essential for disk morphogenesis. Defects in this gene are associated with both central and peripheral retinal degenerations. Some of the various phenotypically different disorders are autosomal dominant retinitis pigmentosa, progressive macular degeneration, macular dystrophy and retinitis pigmentosa digenic. [provided by RefSeq, Jul 2008] (NCBI Entrez Gene Database, 5961)
Set type: biological term
Association: gene-biological term associations from literature-supported statements describing functions of genes
Measurement: association by literature curation

Genes (6):
- ABCA4 (ATP binding cassette subfamily A member 4)
- BEST1 (bestrophin 1)
- PRPF31 (pre-mRNA processing factor 31)
- PRPH2 (peripherin 2)
- RHO (rhodopsin)
- ROM1 (retinal outer segment membrane protein 1)
